Relations of Homo sapiens HCAR1 in curated interaction databases, through Pathway Commons

HCAR1 interacts with ATP2B4 (BioGRID) [PMID 33961781]; CERS5 (BioGRID) [PMID 33961781]; RHOU (BioGRID) [PMID 26598620]; SLC7A3 (BioGRID) [PMID 33961781].